membrane depolarization during AV node cell action potential
Rattus norvegicus, Gene Ontology annotations

The process in which AV node cardiac muscle cell membrane potential changes in the depolarizing direction from the negative resting potential towards the positive membrane potential that will be the peak of the action potential.

Identifier: GO:0086045
Synonyms: membrane depolarization during atrioventricular node cardiac muscle cell action potential; membrane depolarization during AV node cardiac muscle cell action potential
Parent terms: is a membrane depolarization during cardiac muscle cell action potential; part of AV node cell action potential
Aspect: biological process
Evidence codes: ISO sequence orthology; ISS sequence or structural similarity

Genes annotated directly (5):
- Cacna1c (calcium voltage-gated channel subunit alpha1 C): involved in, ISS; ISO
- Cacna1g (calcium voltage-gated channel subunit alpha1 G): involved in, ISS
- Cacnb2 (calcium voltage-gated channel auxiliary subunit beta 2): involved in, ISS; ISO
- Scn5a (sodium voltage-gated channel alpha subunit 5): involved in, ISS; ISO
- Trpm4 (transient receptor potential cation channel, subfamily M, member 4): involved in, ISO
